Structure: ABarappppa
Species: Caenorhabditis elegans
Database: Alliance of Genome Resources curated wild-type expression
Description: embryonic cell
Identifier: WBbt:0006687
Parent terms: is a embryonic cell

Genes expressed here (2):
- egl-18 (Putative transcription factor egl-18): (Nematoda Life Stage, in situ reporter) PMID:11532911
- elt-6 (Transcription factor elt-6): (Nematoda Life Stage, in situ reporter) PMID:11532911
